sterile progeny WBPhenotype:0001037
Caenorhabditis elegans, WormEnrichr library Phenotypes WormBase 2018

Set type: genes associated with a phenotype

Genes (749):
aars-1, abce-1, abi-1, acdh-13, acdh-4, acs-20, acs-4, ada-2, adsl-1, adss-1, aldo-2, alh-6, aly-2, apc-17, apc-2, ard-1, arf-1, arl-5, arp-11, arx-7, asb-1, asg-1, aspm-1, atad-3, atg-10,
attf-3, B0207.6, B0250.3, B0250.7, B0391.10, B0464.6, B0464.9, bcas-2, brf-1, btbz-2, bub-1, bud-13, bud-31, C03A7.2, C03D6.1, C06A1.4, C06A5.3, C08F8.2, C09G4.4, C14B9.2, C16A3.6, C23G10.7, C23H3.5, C24D10.4, C24H11.2,
C27D9.1, C27F2.10, C27F2.4, C27H6.9, C29F9.8, C29F9.9, C32F10.8, C32H11.7, C36E8.4, C37A2.8, C47E12.2, C48B6.2, C48E7.1, C50D2.10, C50E3.5, cal-6, capg-1, car-1, cash-1, ccch-5, ccf-1, cchl-1, ccnk-1, cct-3, cct-4,
cdc-25.2, cdc-37, cdc-42, cdk-1, cdk-12, cdk-4, cdt-2, cec-2, ceh-6, cel-1, cfim-1, cfim-2, cgh-1, chk-1, chk-2, chkr-2, chp-1, chtl-1, ciao-1, cid-1, clec-119, clec-205, clk-2, clpp-1, clr-1,
cls-1, cmd-1, coq-8, cox-11, cox-15, cox-5A, cox-6B, cox-6C, cpf-1, cpsf-1, cra-1, csn-1, csn-4, csn-5, csn-6, csr-1, ctps-1, cul-4, cup-2, cyb-1, cyb-2.1, cyb-2.2, cye-1, cyh-1, cyk-1,
czw-1, D1054.3, D1069.3, D2045.9, dao-5, daz-1, dbr-1, dcaf-1, dcn-1, dcp-66, ddb-1, ddx-15, ddx-46, dis-3, dkc-1, dlat-1, dli-1, dnj-22, dnsn-1, dop-5, dpl-1, dpm-3, drl-1, dsh-2, dvc-1,
dxbp-1, E02D9.1, E02H1.1, E03H4.8, ears-2, eat-3, eef-1A.1, eelo-2, efr-3, egg-1, egg-3, egl-13, egl-19, ehbp-1, eif-1, eif-2Bdelta, eif-2beta, eif-3.B, eif-3.F, eif-3.G, ekl-4, ekl-6, elb-1, elpc-4, emb-27,
emb-30, emc-2, epc-1, erm-1, erp-44.1, etfa-1, evl-14, evl-20, exoc-8, exos-1, F07E5.5, F10E7.9, F10E9.5, F13E6.2, F15D3.4, F16B4.5, F23B12.7, F23F1.5, F23H11.2, F25E5.1, F25H2.4, F25H8.2, F26A10.2, F26G1.1, F27C1.2,
F27C1.3, F28C6.8, F29A7.6, F29B9.11, F30A10.9, F32D8.13, F32D8.5, F33D11.10, F37A4.6, F37C4.4, F38A1.8, F45E12.5, F45F2.10, F45H10.2, F48G7.5, F53A3.7, F53B2.1, F53B2.10, F54C9.9, F55F10.1, F55F8.2, F56B3.4, F56D1.1, F56D2.2, F57B10.8,
F58B3.4, F59E12.3, fars-3, fat-6, fbf-1, fbf-2, fem-1, fib-1, figl-1, fkh-6, fld-1, flh-2, fln-1, fmi-1, fmo-3, fnta-1, fos-1, frm-10, fzy-1, garr-1, gen-1, gex-3, gfat-2, gfrl-1, gip-2,
gkow-1, glb-4, gld-1, gld-4, gldr-2, glp-1, gon-1, gon-14, gon-2, gon-4, gop-2, gpaa-1, gpch-1, grl-25, gsa-1, gsk-3, gtf-2E2, gtf-2F2, gtf-2H1, gtf-2H3, gtl-1, gut-2, gyg-1, H20J04.4, H35B03.2,
ham-3, haps-1, hars-1, hda-1, hel-1, him-10, him-14, hlh-12, hlh-2, hmg-1.2, hmg-3, hmg-5, hpo-18, hpo-34, hpx-2, hrg-13, hsf-1, hsp-6, hsr-9, hut-1, iars-1, icd-1, icd-2, icln-1, idhg-1,
iff-1, ify-1, ilcr-1, imb-2, ina-1, ints-1, inx-12, inx-13, isw-1, isy-1, ivph-3, K04C2.2, K04C2.5, K04C2.8, K04G7.1, K07A12.5, K07F5.14, K07F5.8, K07H8.9, K08F11.6, K08F9.4, K09F6.15, K09F6.6, K12H4.3, K12H6.2,
kars-1, kbp-1, kbp-4, kdin-1, kin-10, kin-2, kin-4, klf-3, klp-16, leo-1, let-355, let-418, let-49, let-60, let-611, let-64, let-765, let-99, lgc-31, lin-14, lin-3, lin-40, lin-41, lin-49, lin-52,
lin-59, lin-65, lin-9, lipt-1, lis-1, lmn-1, lon-1, lpd-7, lpl-1, lrg-1, lsy-12, lsy-2, map-2, mat-3, mbd-2, mbk-2, mboa-6, mcm-2, mdt-10, mdt-17, mdt-19, mdt-22, mdt-28, mdt-8, mdt-9,
meg-2, mel-11, mep-1, mes-1, mes-3, mes-4, mes-5, mes-6, met-2, mev-1, mex-1, mig-6, mog-4, mog-5, mom-2, mpdu-1, mpk-1, mrpl-40, mrpl-41, mrpl-42, mrpl-54, mrps-18.C, mrps-23, msh-4, mtr-4,
mup-2, mus-101, myo-3, mys-1, nap-1, ncbp-2, ndab-2, ndk-1, ned-8, nemp-1, nfyc-1, nhl-2, nhr-114, nhr-45, nhx-2, nifk-1, nipi-3, nlp-40, nlp-55, nmy-1, nmy-2, noa-1, nobh-1, noca-1, nog-1,
nol-10, nol-53, nol-56, nol-58, nol-9, nos-1, nos-2, nos-3, nosr-1, npp-1, npp-11, npp-19, npp-2, npp-20, npp-4, nprt-1, nsun-1, ntfc-1, ntl-2.1, nubp-1, nud-1, nud-2, nurf-1, oig-3, orc-1,
orc-2, orc-4, orc-5, pab-1, pad-1, paf-2, par-1, par-3, parp-2, pax-3, pdcd-2, penr-1, perm-4, pes-8, pfd-1, pfd-3, pfd-5, pfd-6, pfk-1.2, pfn-1, pgl-2, pgs-1, phkg-1, pifk-1A, pigb-1,
pigk-1, pigo-1, pigu-1, pigv-1, pitr-1, plc-1, plc-3, pmk-2, pno-1, pod-1, pold-2, pole-1, pole-2, popl-4, ppcd-1, pro-1, prp-18, prp-19, prp-31, prp-40, prp-6, prp-9, prpf-4, R02F2.10, R02F2.6,
R02F2.7, R05D3.12, R05D3.8, R13A5.7, rab-7, rae-1, rbm-22, rbm-39, rfc-2, rfc-3, rfc-4, rfp-1, rga-4, rha-2, rheb-1, rhgf-3, rig-1, rig-6, rnp-1, rnp-7, rpa-2, rpap-2, rpb-11, rpb-12, rpc-25,
rpl-11.1, rpl-15, rpl-23A.2, rpl-26, rpl-31, rpl-35A, rpl-36A, rpl-38, rpl-39, rpl-4, rpl-8, rpn-9, rpoa-12, rpoa-49, rpom-1, rps-15A, rps-27, rsa-1, rsa-2, rsl-24D1, rtcb-1, rtfo-1, ruvb-1, ruvb-2, sacy-1,
sams-1, sams-2, sams-3, sams-4, saps-1, sars-1, sas-6, sbp-1, sco-1, sds-22, sdz-30, sec-10, sem-5, sep-1, ser-3, set-1, sft-4, sftb-6, sgt-1, skr-18, sld-2, sma-10, smc-3, smk-1, smn-1,
smo-1, smrc-1, smz-2, snpc-1.1, snpc-3.4, snrp-3, sor-1, spd-1, spr-3, spt-5, sptf-3, sptl-3, sqd-1, sre-56, sru-10, sru-41, ssb-1, ssl-1, ssp-10, stn-1, suox-1, swsn-2.2, swsn-3, swsn-4, swsn-6,
syd-9, syf-2, sys-1, szy-4, T01B7.5, T02G5.11, T06E6.1, T12C9.7, T14B4.3, T19B4.5, T20B12.7, T22H9.1, T25G3.3, T26G10.1, taf-10, taf-6.2, tag-273, tag-322, tars-1, tat-5, tba-4, tbb-2, tbc-17, tbcd-1, tcer-1,
tct-1, teg-4, tftc-3, thoc-2, tiar-1, tln-1, tofu-5, top-1, tra-1, tra-2, trd-1, tre-1, tres-1, trm-61A, trmt-10C.2, trmt-6, trpa-1, trpp-8, trr-1, tsfm-1, ttc-4, tufm-2, uba-2, ubc-12, ubc-9,
ubl-5, ucr-2.3, ugt-59, ula-1, ulp-1, ulp-2, unc-11, unc-120, unc-59, unc-73, uri-1, usp-48, usp-5, utp-14, vab-10, vep-1, vha-11, vha-3, vha-4, vha-6, vha-8, vps-11, vps-13D, vps-35, W03F9.2,
W04D2.4, W05H12.1, W05H7.2, W06E11.1, W10G11.19, wars-1, wbp-11, wbp-2, wbp-4, wdr-5.1, wts-1, wve-1, xnd-1, xpd-1, Y102A5C.6, Y105E8A.20, Y111B2A.1, Y111B2A.12, Y17G7B.18, Y19D2B.1, Y38F2AL.6, Y40B1B.7, Y41C4A.9, Y41D4B.11, Y41D4B.4,
Y44F5A.1, Y45F3A.1, Y45G5AM.9, Y47G6A.15, Y47G6A.9, Y47H10A.6, Y48A6C.2, Y48A6C.6, Y48E1B.17, Y48G1C.8, Y49E10.21, Y49F6B.2, Y51H7BR.8, Y53C12B.1, Y54H5A.2, Y55F3BR.1, Y57A10A.27, Y62E10A.23, Y62F5A.12, Y64G10A.13, Y69H2.3, Y71H2AM.20, Y73B3B.5, Y74C9A.9, Y87G2A.1,
Y95D11A.1, Y95D11A.2, Y95D11A.3, ykt-6, ZC247.1, ZC376.8, ZC395.4, ZC434.4, zer-1, zfh-2, ZK1127.5, ZK262.8, ZK632.2, ZK632.9, ZK637.18, ZK686.1, ZK792.5, ZK795.3, ZK856.11, ZK856.19, znf-593, znf-622, ztf-8, zyg-1
